Barrett Esophagus
Homo sapiens, miEAA, MNDR precursor

microRNAs (12):
- hsa-mir-1184-1
- hsa-mir-124-2
- hsa-mir-124-3
- hsa-mir-151a
- hsa-mir-1972-1
- hsa-mir-203a
- hsa-mir-371a
- hsa-mir-451a
- hsa-mir-486-1
- hsa-mir-509-1
- hsa-mir-663a
- hsa-mir-664a
